# CEP85L

Organism: Homo sapiens
Source: miEAA, miRTarBase mature

microRNAs (8):
- hsa-miR-192-5p
- hsa-miR-215-5p
- hsa-miR-3124-3p
- hsa-miR-335-5p
- hsa-miR-4474-5p
- hsa-miR-4668-3p
- hsa-miR-548c-3p
- hsa-miR-8063
